Organism: Caenorhabditis elegans
Source: Gene Ontology annotations
Aspect: molecular function
Evidence codes: IBA biological aspect of ancestor; IDA direct assay; IEA electronic annotation

Genes annotated directly (3):
- sluh-7 (Pre-mRNA-splicing factor SLU7): enables, IEA; IBA
- uaf-1 (Splicing factor U2AF 65 kDa subunit): enables, IDA PMID:10617207; IBA
- uaf-2 (RNA-binding protein;Splicing factor U2AF 35 kDa subunit): enables, IDA PMID:10617207; IBA

GO term: pre-mRNA 3'-splice site binding
Binding to a pre-mRNA 3' splice site sequence.
Identifier: GO:0030628
Synonyms: pre-mRNA 3' splice site binding
Parent terms: is a pre-mRNA binding
